Disease: mucopolysaccharidosis type IIIA
Species: Rattus norvegicus
Database: Rat Genome Database disease ontology annotations
Description: A mucopolysaccharidosis III characterized by severe clinical manifestation and earlier age of onset compared to other forms of mucopolysaccharidosis III that has material basis in homozygous or compound heterozygous mutation in the SGSH gene on chromosome 17q25.3.
Identifier: DOID:0111395
Synonyms: heparan sulfamidase deficiency; MPS 3 A; MPS3A; MPS III A; MPS IIIA; MPSIIIA
Parent terms: is a autosomal recessive disease; is a mucopolysaccharidosis III
Evidence codes: ISO sequence orthology

Genes annotated directly (2):
- Sgsh (N-sulfoglucosamine sulfohydrolase): ISO from OMIM; ISO from ClinVar PMID:10601282
- Ids (iduronate 2-sulfatase): ISO from ClinVar PMID:10215411
